Organism: Mus musculus
Source: miEAA, NPInter mature

microRNAs (8):
- mmu-miR-380-3p
- mmu-miR-1938
- mmu-miR-30c-2-3p
- mmu-miR-185-5p
- mmu-miR-1958
- mmu-miR-30b-3p
- mmu-miR-30c-1-3p
- mmu-miR-345-3p

microRNA set: Eya1
